Organism: Homo sapiens
Source: Enrichr library BioPlex 2017
Set type: proteins that physically interact with the named protein or belong to its complex
Resource: http://bioplex.hms.harvard.edu/

Genes (13):
- POC5 (POC5 centriolar protein)
- CHRM3 (cholinergic receptor muscarinic 3)
- SIGLECL1 (SIGLEC family like 1)
- AKTIP (AKT interacting protein)
- P3H1 (prolyl 3-hydroxylase 1)
- EPHA1 (EPH receptor A1)
- FNTB (farnesyltransferase, CAAX box, subunit beta)
- ST8SIA1 (ST8 alpha-N-acetyl-neuraminide alpha-2,8-sialyltransferase 1)
- TNFSF13B (TNF superfamily member 13b)
- PTGER3 (prostaglandin E receptor 3)
- ALDH3A2 (aldehyde dehydrogenase 3 family member A2)
- PNKD (PNKD metallo-beta-lactamase domain containing)
- ST6GAL1 (ST6 beta-galactoside alpha-2,6-sialyltransferase 1)

Set: HOOK2
